GO term: cell surface receptor signaling pathway via STAT
Species: Rattus norvegicus
Database: Gene Ontology annotations
Description: An intracellular signal transduction process in which STAT proteins (Signal Transducers and Activators of Transcription) convey a signal to trigger a change in the activity or state of a cell. The STAT cascade begins with receptor activation followed by activation of STAT proteins by kinases. It proceeds through STA dimerization and subsequent nuclear translocation of STAT proteins, and ends with regulation of target gene expression by STAT proteins.
Identifier: GO:0097696
Synonyms: kinase activated-STAT cascade; kinase-STAT cascade; receptor signaling pathway via STAT; STAT signalling pathway
Parent terms: is a cell surface receptor signaling pathway
Child terms with annotated genes: cell surface receptor signaling pathway via JAK-STAT (57)
Aspect: biological process
Evidence codes: IBA biological aspect of ancestor; IEA electronic annotation; ISO sequence orthology; ISS sequence or structural similarity

Genes annotated directly (4):
- Stat3 (signal transducer and activator of transcription 3): involved in, ISS; IEA; ISO
- C1qtnf4 (C1q and TNF related 4): acts upstream of or within, ISO
- Epo (erythropoietin): involved in, IBA; IEA; ISO
- Naglu (N-acetyl-alpha-glucosaminidase): acts upstream of or within, ISO

Genes annotated directly: involved in, IEA; ISO (6):
- Crlf1 (cytokine receptor-like factor 1)
- Csf2 (colony stimulating factor 2)
- Il2 (interleukin 2)
- Il23a (interleukin 23 subunit alpha)
- Lep (leptin)
- Thpol1 (thrombopoietin like 1)

Genes annotated directly: involved in, ISO (15):
Stat1, Cntf, Ifng, Il6r, Lif, Il3, Igf1, Lepr, Il6, Clcf1, Ifnb1, Gh1, Il6st, Stat4, Nrtn

Further genes annotated to more specific terms (42):
Tnf, Il5, Il31ra, Ifnl1, Fgfr3, Prmt2, Ghr, Stat5b, Csf2ra, Stat5a, Il13ra1, Hamp, Tyk2, Ager, Erbb4, Il15ra, Il4r, Ifnar2, Tslp, Socs5, Csf2rb, Socs1, Il13, Il2rg, Ifnl3,
Jak2, Ctf1, Stat6, Il12b, Jak3, Prlr, Ifnar1, Il5ra, Socs3, Stat2, Pkd1, Jak1, Il4, Tnfrsf1a, Cd40, Ctr9, Ctf2
